Organism: Homo sapiens
Source: DSigDB
Evidence: ChEMBL activity

Targets (2):
- DRD1 (dopamine receptor D1): Potency 4466.8 nM
- NFKB1 (nuclear factor kappa B subunit 1): Potency 11220.2 nM

Compound: JL-18
